# NAD(P)H dehydrogenase (quinone) activity

Organism: Sus scrofa
Source: Gene Ontology annotations
Aspect: molecular function
Evidence codes: IEA electronic annotation

Catalysis of the reaction: NAD(P)H + H+ + a quinone = NAD(P)+ + a quinol.

Genes annotated directly (1):
- NQO1 (NAD(P)H quinone dehydrogenase 1): enables, IEA

Further genes annotated to more specific terms (5):
CBR1, CBR3, CBR4, RTN4IP1, VAT1

Identifier: GO:0003955
Parent terms: is a oxidoreductase activity, acting on NAD(P)H, quinone or similar compound as acceptor
Child terms with annotated genes: NADPH dehydrogenase (quinone) activity (5); NADH dehydrogenase (quinone) (non-electrogenic) activity (2)
